Organism: Homo sapiens
Source: Harmonizome dataset Pathway Commons Protein-Protein Interactions
Set type: interacting protein
Association: protein-protein associations from low-throughput or high-throughput protein-protein interaction data
Measurement: association by data aggregation

Genes (1288):
CDK3 RPL14 CAD SRRM2 UTP14A ARRB2 SERBP1 EIF2S3 DDX1 MRPS2 WDR74 BAZ1B RAD51AP1 ZC3HAV1 CSTF3 TRIM25 TUBB1 SND1 TMOD3 MRPL43 ZMYM2 DAZAP1 SPATS2L MRPS31 H2AZ2
RPL36 SIPA1L1 MRPL48 H4C6 PRKCZ PPM1A USP1 NOP58 TRMT2A SRPRB TAF15 RB1 SF3A1 ATP2A3 SSB LIG3 YWHAG PABIR2 TEFM RPL7L1 PES1 PINX1 BUD13 KHSRP ATP9A
RRP1B FASN IMPDH2 SF3B3 SPINDOC EIF6 DNAJC9 ACTC1 UBA52 RPLP2 H1-3 FEN1 ENY2 TAF2 AMPD1 PPAN YBX3 ERH POLR2G TCOF1 MPRIP GTF2B LSM3 H1-0 UFL1
PSIP1 DYNC1H1 PTGES3 GAPDH ALKBH7 P3H1 FGFBP1 RPS27 TFIP11 MRPS7 PNPLA6 MCM5 PPP2R2B CALM1 MRPL12 SPIN1 FLNB RGS7 EPPK1 HNRNPUL1 H2BC13 NARS1 SRRM1 STBD1 PPP1CC
GNL3 TFB2M LRP4 TMPO EIF2S2 MTFMT EEF2 NELFA NAA10 SYNE2 TNRC6B PABPC3 HMBOX1 NUDT16L1 RPS11 LLGL1 RPS17 LDHA RPLP1 SF3B2 NIPSNAP1 GABARAPL2 TFRC RUVBL1 PGAM5
PPP2CA FASTKD2 TECR MARS1 HP1BP3 MCM4 PLCD3 TUBB3 HSP90AA1 HSP90AB1 SLTM TRA2A RPL38 HSPA1B ALDH3A2 RPL27A POLR2C ZNF326 ZNHIT3 PRPF31 DDX3Y SNRPA MYH10 PRKDC PRKCD
SRP9 TRMT112 ESR1 HNRNPA1L2 SRSF3 AP3D1 CNP SRPK2 HNRNPU DDX17 FUS HSD17B4 NAF1 HNRNPL NME1 HPSE NOA1 TFAM RPS10 DHX15 UNC80 JUP TRIP12 NME2 HSPA8
PPP2R1A ERG CNN3 EIF3L CRTAP MRPS18B RPL22 IGF2BP3 TSLIG2 MARCKSL1 PBXIP1 POP5 NUP88 PPP1R9A SLIRP GOLGA2 MRPS16 MIOS RPL36A KRT1 UNC45A PRKCI TPI1 C18orf32 COA6
SUGT1 RPS4Y1 NOB1 XRCC5 DYNLL1 TARS2 MDH2 WRAP53 MYBBP1A C1orf35 XAB2 MYL6B RBM28 NCCRP1 CTNNA1 DDX28 GTF2E2 OBI1 RPL17 TMEM214 CPA1 RCC1 DDX5 HSPA4 MYO6
GPC4 AP2B1 EIF3I WDR36 GRSF1 BAG2 PPP6R1 CTSA ZC3H18 NARS2 CSDE1 DDX3X LYPLA2 RPS15 CSNK1A1L PRPF19 PKP2 SSR4 PRKAA1 LACTB DIS3 RARS1 DBN1 USP7 MRPS14
GID8 RAB1A CSN2 PKP3 GFAP NAT10 CWF19L1 HNRNPC KPNA2 KRT13 DHX9 HUWE1 G3BP2 SEC61B STK11 LRRC59 NDUFA10 AKAP1 FBL CUL3 TMEM160 EML4 WWOX TRPV4 THOC6
ACOT9 SLC25A3 SART1 RPL29 RPL18 MPG SLC27A2 KRT75 RPS7 ABCF1 ATP5F1A EMG1 CNGA3 GNL2 RCBTB1 MRPS22 RIF1 SNRPG DBR1 MAPKAPK2 DHCR24 ARG1 SRP14 SRSF1 RPL7A
TUBA8 PPIB DNM1 SLC25A6 SFPQ TARDBP HADHA NOP2 GTF2I MLF2 DNAH2 SNU13 H2AC21 ZC3H11A PGD PRDX2 YWHAE WRNIP1 YWHAB IWS1 CLTCL1 POLR1A SUZ12 DDB1 ZC3H4
DGKZ PCBP1 H1-10 CALD1 NIP7 CHUK EPB41L1 BCKDHA PEG10 EIF5B CCT6A EIF5A ANXA2 ABLIM3 SHQ1 CCT5 RPL6 KYAT3 STAU1 ESYT1 TUBB CKAP4 RPS19 NRF1 POLR3C
AUH SNRNP200 ADD3 GPC6 ST6GAL2 GSTP1 FNIP1 CAPZA2 AHNAK KIF26A MYH9 SNTB2 RPL4 RNF2 RBBP4 TERF2 SNRPB MAPK6 CBS KRT14 DNAJB2 EEF1D SYNCRIP GTPBP4 SNRPD1
ETV5 MCM6 NUP93 MCM3 HNRNPM SYNE1 DDX27 DHX38 PWP1 POLR2B PML EIF4A1 CALU CAPZB FUBP1 MYH1 LUC7L2 CAPZA1 ALG3 MDN1 USP10 SRSF7 MRPS23 EXOSC5 NOC4L
RANBP6 DNAJC10 H2BC21 DCD SEC23A KARS1 HNRNPDL LARP7 CDC42 NUP153 MRPL16 ATAD2 HNRNPH1 SNW1 NHP2 ZC3H15 POLR2I HPRT1 MICU1 LSM7 SNRPA1 SRRT ZNF639 FIP1L1 CCT2
DUT WDR26 NEK9 SLC25A5 ACTB U2SURP BOLA2 RPL27 HHIP PPP1R10 MAPK1 PPA1 KPNB1 HNRNPA0 GPATCH8 CSNK2A1 IQGAP1 ABT1 KDM4A AGPS KRT10 THRAP3 RPN1 GPN1 KPNA6
SPIN3 RPL35 PLRG1 PUS1 SAG EPB41L5 EIF3K NOM1 MRPS35 SCML1 CHD3 EXOSC9 RPL10L RPL13A LSM14B PCBD1 HAT1 ZNF510 HNRNPF CAND1 RBM12B-AS1 EIF2AK4 TXN PTCH2 RPL26L1
AHCYL1 PARP1 MTREX CAPN1 TUBA1C LSM6 ARHGEF10 TBC1D15 DTX3L PSMB1 EP400 SLC3A2 CHCHD1 HDAC1 ACLY CBR3 SMU1 UBE3A POLR1B HS2ST1 MSH2 SHOC2 RRP9 ASPH SF3B1
USP12 EED DNAJA2 LSM14A RBM17 KRT16 TSLIG3A PNN ARRB1 NUFIP1 DGKE HJURP PCBP2 PRPF3 EIF3E PNO1 ARSB XRCC6 RTCB SLC25A42 DHRS2 HMGB3 H3-3A CADM1 TRIM29
CLTC FTSJ3 LYN CWC22 CTNND1 ELAVL1 ESF1 COXFA4 NPLOC4 FN1 HNRNPAB RCN1 EXOSC6 RPS15A MOGS MPHOSPH10 ATIC AIMP1 RPL12 NIPSNAP2 DDX39B BRIX1 PUS7 DECR1 UTP18
HMGB1 MICU2 SFN RPS18 RPP30 SLK RPS3 SEC24A NELFB MRPS27 ZC3HAV1L CDK7 FLCN DNTTIP2 HDAC11 TRA2B ASF1A EIF3D YARS2 RBM19 PRDX1 AIMP2 DYRK1B C11orf58 MOV10
NAA38 RPS9 ATG7 RPL32 RPS16 TERT RBM39 RANBP9 RPL13 CDK2AP1 EXOSC4 CLTB TFG URB1 ATP5PD CSNK2A2 RPL11 SDHA ARHGAP21 RPL24 DRG1 BMI1 POLR2A BCAS2 RSRC2
LIMA1 ROCK1 MCM7 RALY YWHAQ PHLPP1 ACTR2 RRP1 NAP1L1 LARS1 RPL21 ACTR3 U2AF2 CHD4 AP2M1 FAR1 DARS1 SET NEDD4 SDHB SDAD1 TUBB2A HNRNPA1 SCOC ZBTB2
QARS VPS13D ATP5PO P4HB TRUB2 EIF2B4 MRPL11 POLR3A RPL18A DICER1 DAP3 MYL6 GEMIN4 ACTA1 EEF1B2 RPS20 TOP2B EBNA1BP2 PSMC4 SREK1 DNAJA1 GTF3C5 CTPS1 RPS24 SSBP1
LEO1 NOP53 KBTBD6 H1-4 STK38 RAB3GAP2 POLR2H PIP4K2A PAXIP1 DDX54 WDR70 RPL23A IPO5 ENO2 POLR2E TSLIG3B IK FARP1 NUDT21 MPP2 RPS28 PDHB SRSF11 TIA1 KHDRBS1
SRSF9 TBL2 GSN MRPL47 CCT3 EEF1E1 PPP1R9B PRRC2C DPY30 RPLP0 KRT9 SLC1A3 LMNB1 JCAD EHHADH PPP1CA SRSF5 ADNP DDX56 NSMAF CPSF6 SCAF4 GRWD1 TAB1 PIP4K2C
ZCCHC3 PTBP1 DNAAF4 CLIC1 MRPL24 PLK1 PPM1B TSN TEX10 SRSF2 TGS1 MTHFD1 CIRBP CLPX ATG2B PFN1 HEXIM2 ADD1 NCAPD3 HNRNPA3 BDH1 RDX RANGAP1 SF3B5 HNRNPH2
RRS1 TFPI FMR1 DDX21 PRMT5 ILF3 ERLIN2 ARHGEF7 WDR43 RBMX CEBPZ DDX51 CTCF POLR1G RPS3A MRPL18 NOP16 THBS1 TJP2 EPB41L2 YAE1 EIF3A YWHAZ PDCD11 IMP3
MTDH EIF4H CCT8 ALYREF TOP1 THEM6 CPSF1 SSR1 LUC7L TRIM28 TUBA4A RGS3 NOC2L EIF4G3 CAMK2D WDR48 TOP2A CCT7 RUNX1 DCAF1 MARCKS PLA2G12A PPIA STRAP ENO1
NUP85 TIMM50 MAP4 TCP1 ZBTB33 APLP1 CLNS1A A1CF RPL31 RRP12 COBLL1 RPS13 RFC5 ARR3 PRPF6 TSR1 MARK2 SUPT6H RBM10 GCFC2 CKAP5 SEC23B SQSTM1 SPTBN1 ZNF512B
EEF1A1 HNRNPUL2 EXOSC1 UBB DHX30 NUMA1 BOP1 RO60 UPF1 PLEC XRN2 HTATSF1 MRPS26 TOX4 LAMA5 CTTN CWC27 FAM120A PRPF8 NUCLEOLIN TJP1 CCT4 HSPA6 TUBA1A GPN3
SRPRA POLR1C ZRANB2 NONO CAMK2G PDIA6 HNRNPLL RPL19 EIF3B CPSF7 GTF3C1 MYH14 RPL3 KRT71 TRMT61A ZFR ACACA C8orf33 ATAD3A SF3B4 PELP1 KCNAB1 TTF2 POLR3D MOB1A
DDX50 DDX23 ZNF787 BYSL SAP18 TF RBM14 RPL10 TUBA3C RBMXL2 SGPL1 PRDX3 RBM34 ME2 MYL12B KDM1A DGKG RPS14 MRPS12 RCOR2 NOP10 AP3M1 PRH2 EIF4G1 CCAR1
RBM42 HSPE1 EXOSC2 CLPB LIN7C UBTF FAU HNRNPD HSD17B12 AGBL1 PLOD1 NUP133 MRPL9 ATG3 ARHGEF6 TRMT6 SNRPD2 PUF60 ATP5F1B RPS5 KCNH2 RFC1 MGME1 SETD1A NCOA7
IFI16 DDX47 NELFCD RPS4Y2 DNAJC13 MRPS17 H1-2 SNRPB2 EIF2S1 SNRPN HNF4A CILK1 RTCA PRKAG1 HKDC1 UTP6 GEMIN5 HACD3 KEAP1 NELFE PHLPP2 DMWD PECR SUB1 CAVIN3
RPL37A TIAL1 RUVBL2 PRDX4 INTS1 PAXBP1 SMARCC1 IKZF1 PTCD3 GPATCH4 RBM12 POP1 RPS4X RPL36AL DDX20 HSP90B1 DDX55 MRPS9 EIF2B2 CHLSN TMEM109 IGF2BP2 LRPPRC MAGT1 YBX2
CDC5L YTHDF2 DNAJB11 ACIN1 ESYT2 BAG4 RPL5 CCDC124 AP3B1 PUM3 SNRPE EIF3M KRT5 HSP90AA2P DDX24 DHX16 UBR5 POLR1F RPL28 GNB2 MLLT3 S100A7 AP2A1 RAB11FIP5 POLDIP3
HSPA9 NOC3L HSPH1 PPP6R3 LBR ACTN1 SMC1A MRPL40 WDR20 YWHAH MCCC2 TPM4 PHIP PTCD1 UTP4 NOP9 HADHB GFPT1 FXR1 SDC3 FLNA GLYR1 ACTBL2 ARPC5L EPRS1
SF3A3 UTP23 BCR CSTB RPL7 GLA NUP98 PFKFB3 TTC27 ATR MRM1 TP53 GTPBP10 RPL15 EMD AHCYL2 DHX57 SUPV3L1 WDR77 NXF1 RCN2 PRMT1 MAIP1 POLR1E ILF2
ATP5PB LZTS2 RPL8 POFUT2 PDF DEK DDX18 GTF3C2 BRI3BP MRPL41 VANGL1 EWSR1 SOX15 AKAP8L HNRNPH3 CLTA CPSF2 LSM2 TTC7A RPS26 BMS1 DSP CAPRIN1 GNB1 SMC3
EIF3C TSR2 HSD17B10 LYAR CUL4B MSH6 TUBB4A SNRPD3 CSNK2B AIFM1 GMPPA RPN2 SEC24B SUPT5H DTYMK STAG1 FUBP3 SON RPL23 MRPS28 LSG1 PHF5A ZNHIT6 RPS29 SRSF6
GAR1 SRSF10 HSDL2 GUF1 UBC NOLC1 BUD23 CCDC86 MARVELD2 NOP14 RPF2 HSPD1 MAP1B EXOSC10 VARS2 DNAJA3 CALR COPRS WDR18 TUFM RNMT RBM22 DDX42 SMN2 RBBP7
HSPA7 RPL26 LSR SART3 HMGB2 LGALS7B UTP3 EIF3G HDAC2 EIF3F DGAT2L7P DDX46 HSPA1L RBM15 SEC16A IQSEC1 RBM27 HARS2 WBP2 LUZP2 NOP56 ATG4B H2AC4 EEF1A2 STT3B
WRN PABPC1 RBFA RPL30 RSL1D1 RPS8 LYZ H1-5 SUPT16H POTEKP CDK13 PYCR3 EEF1G API5 PRP4K PDXK H2BC17 HNRNPR PRPF4 LGALS3BP ZFP91 MYO1C PKM S100A8 COIL
EPB41L3 LIN28A MRPS15 AKAP8 VIM HDLBP NUP210 YTHDC2 MRPS34 EFTUD2 IARS1 NKRF KRT6C SEC24C DDRGK1 RPSA CPNE1 HNRNPK ALB HNRNPA2B1 SRPK1 SMC4 CFL1 KRT24 UBAP2L
RPS25 KCTD12 MYO1B APEX1 C19orf53 AP3S1 ATP1A2 ERI1 HLA-B RECQL PPP1R12A HSPA12A H3C2 NSUN2 H2AX WDR33 C1QBP TARBP1 ATP5F1D GCN1 RBM26 SERPINB4 MRPL15 POF1B MCM2
DDX6 WDFY3 RTRAF MYCBP2 RFC4 NMT1 USP39 RBM3 MATR3 H1-1 S100A10 LGMN PABPC4 DUS3L EIF4B PSME3 YES1 SRSF4 EIF4E SCYL2 SNRPC GNB4 SMARCB1 LARP1 POLD1
CKB RPS2 GTF3C4 KANK1 U2AF1 LAD1 NKTR PTRH2 EIF3H BCLAF1 RPS6 GABARAP NFATC2IP NUDT1 PSPC1 LMNB2 RNPS1 IGF2BP1 RPL10A TUBB4B G3BP1 SNRNP70 PRRC2A MIF YBX1
TRMT11 KRT2 MKI67 SPTAN1 LUC7L3 CTNNB1 ACTG2 RPS12 GEMIN2 LRRC47 LMNA LARP4 PIP4K2B ATP5F1C HEXIM1 HEATR1 PIF1 VPS35 DDOST ZNF185 AHCY GTPBP1 PEG3 YLPM1 RPS23
LSM1 LRP1B POLRMT GPKOW MIDEAS NPM1 HSPA5 PABPN1 TRAP1 KPNA1 CAVIN1 CPT1A DNAJB6

Gene set: DKC1
dyskeratosis congenita 1, dyskerin. This gene functions in two distinct complexes. It plays an active role in telomerase stabilization and maintenance, as well as recognition of snoRNAs containing H/ACA sequences which provides stability during biogenesis and assembly into H/ACA small nucleolar RNA ribonucleoproteins (snoRNPs). This gene is highly conserved and widely expressed, and may play additional roles in nucleo-cytoplasmic shuttling, DNA damage response, and cell adhesion. Mutations have been associated with X-linked dyskeratosis congenita. Alternative splicing results in multiple transcript variants. [provided by RefSeq, Jan 2014] (NCBI Entrez Gene Database, 1736)
Link: http://www.ncbi.nlm.nih.gov/gene/1736
